Organism: Caenorhabditis elegans
Source: Gene Ontology annotations
Aspect: molecular function
Evidence codes: IBA biological aspect of ancestor; IDA direct assay

Genes annotated directly (5):
- T04B8.5 (Solute carrier family 12 member 9): enables, IBA
- kcc-3: enables, IBA
- F10E7.9 (Amino acid permease/ SLC12A domain-containing protein): enables, IBA
- kcc-1 (K+/Cl-Cotransporter;Solute carrier family 12 member 6): enables, IDA PMID:9755127; IBA
- kcc-2 (K+/Cl-Cotransporter): enables, IDA PMID:19675228; IBA

Further genes annotated to more specific terms (2):
- nkcc-1 (Solute carrier family 12 member 1;Solute carrier family 12 member 9)
- B0303.11 (Solute carrier family 12 protein B0303.11)

GO term: potassium:chloride symporter activity
Enables the transfer of a solute or solutes from one side of a membrane to the other according to the reaction: K+(out) + Cl-(out) = K+(in) + Cl-(in).
Identifier: GO:0015379
Parent terms: is a potassium ion transmembrane transporter activity; is a chloride:monoatomic cation symporter activity
Child terms with annotated genes: sodium:potassium:chloride symporter activity (2)
